TG(16:0/22:5(4Z,7Z,10Z,13Z,16Z)/22:2(13Z,16Z))
Homo sapiens, Harmonizome dataset HMDB Metabolites of Enzymes

Link: http://www.hmdb.ca/metabolites/HMDB44463
Set type: metabolite
Association: protein-metabolite associations by manual literature curation
Measurement: association by literature curation

Genes (34):
- MOGAT3 (monoacylglycerol O-acyltransferase 3)
- MTTP (microsomal triglyceride transfer protein)
- LIPF (lipase F, gastric type)
- CETP (cholesteryl ester transfer protein)
- DGAT2 (diacylglycerol O-acyltransferase 2)
- CPT1B (carnitine palmitoyltransferase 1B)
- MOGAT2 (monoacylglycerol O-acyltransferase 2)
- PNLIPRP1 (pancreatic lipase related protein 1)
- CPT1A (carnitine palmitoyltransferase 1A)
- DGAT1 (diacylglycerol O-acyltransferase 1)
- PLB1 (phospholipase B1)
- PNPLA3 (patatin like domain 3, 1-acylglycerol-3-phosphate O-acyltransferase)
- PNPLA4 (patatin like domain 4, phospholipase and triacylglycerol lipase)
- PNLIP (pancreatic lipase)
- SLC27A1 (solute carrier family 27 member 1)
- LIPG (lipase G, endothelial type)
- LIPC (lipase C, hepatic type)
- CES1 (carboxylesterase 1)
- LIPA (lipase A, lysosomal acid type)
- APOB (apolipoprotein B)
- APOA1 (apolipoprotein A1)
- LPL (lipoprotein lipase)
- APOA4 (apolipoprotein A4)
- APOE (apolipoprotein E)
- P4HB (prolyl 4-hydroxylase subunit beta)
- MOGAT1 (monoacylglycerol O-acyltransferase 1)
- APOA5 (apolipoprotein A5)
- APOC3 (apolipoprotein C3)
- PNLIPRP2 (pancreatic lipase related protein 2 (gene/pseudogene))
- CEL (carboxyl ester lipase)
- CPT2 (carnitine palmitoyltransferase 2)
- MGLL (monoglyceride lipase)
- CD36 (CD36 molecule (CD36 blood group))
- LIPE (lipase E, hormone sensitive type)
